Organism: Homo sapiens
Source: Harmonizome dataset DISEASES Curated Gene-Disease Association Evidence Scores
Set type: disease
Association: gene-disease associations by integrating evidence from manual literature curation
Measurement: association by literature curation

Genes (169):
ACAN ACVR1 ADAMTS2 AFF3 ALX4 ANKH ANO5 ARID5B ASXL1 B3GALT6 B4GALT7 BANK1 BLK BMP1 C4A C4B C5 CA2 CCL21 CCN6 CCR6 CD2 CD28 CD40 CD5
CD58 CD96 CHST14 CLCN7 COL11A2 COL1A1 COL1A2 COL2A1 COL3A1 COL5A1 COL5A2 COL9A1 COL9A2 COL9A3 COMP CR2 CRP CRTAP CTLA4 CYP26B1 CYP27B1 DLL3 DNASE1 DNASE1L3 DSE
ERAP1 ERF EXT1 EXT2 FCGR2A FCGR2B FGFR1 FGFR2 FGFR3 FKBP10 FKBP14 FLNB FREM1 GATA3 GLI3 GNAS HES7 HLA-A HLA-B HLA-DPB1 HLA-DQA1 HLA-DQB1 HLA-DRB1 HPRT1 IFITM5
IKBKG IKZF3 IL11RA IL1A IL2 IL21 IL23R IL2RA IL2RB IL6R IL6ST IRAK1 IRF5 IRF8 ITGAM ITGB3 KIF5A LFNG LRP5 LTK MATN3 MEGF8 MESP2 MIF MIR4315-1
MIR4315-2 MSX2 NCF2 OSTM1 P3H1 PADI4 PDCD1 PIP4K2C PLOD1 PLOD2 POR POU3F1 PPIB PRDM1 PRKCQ PRPS1 PTPN22 PTPRC PXK RAB23 RASGRP1 RBPJ RCAN1 RECQL4 REL
RIPK1 RUNX1 RUNX2 SERPINF1 SERPINH1 SKI SLC11A1 SLC26A2 SLC2A10 SLC39A13 SNX10 SOST SOX9 SP7 SPG7 SPRED2 SQSTM1 STAT4 TAGAP TCF12 TCIRG1 TGFB1 TGFBR1 TLE3 TLR5
TMEM38B TNF TNFAIP3 TNFRSF11A TNFRSF11B TNFRSF14 TNFSF11 TNFSF4 TNXB TRAF1 TRAF6 TREX1 TRPS1 TWIST1 TYK2 VDR WNT1 XRCC5 XRCC6

Gene list: connective tissue disease
A musculoskeletal system disease that affects tissues such as skin, tendons, and cartilage. (Human Disease Ontology, DOID_65)
